GO term: post-embryonic eye morphogenesis
Species: Danio rerio
Database: Gene Ontology annotations
Description: The process, occurring after embryonic development, by which the anatomical structures of the eye are generated and organized. The eye is the organ of sight.
Identifier: GO:0048050
Parent terms: is a eye morphogenesis
Aspect: biological process
Evidence codes: IMP mutant phenotype

Genes annotated directly (1):
- gja3 (gap junction protein, alpha 3): acts upstream of or within, IMP PMID:15213236
